Organism: Homo sapiens
Source: Harmonizome dataset DISEASES Text-mining Gene-Disease Association Evidence Scores
Set type: disease
Association: gene-disease associations from automated text-mining of biomedical literature
Measurement: association by text-mining

Genes (11):
MB INHA HMGA2 KRT8 PTPRC KRT19 KRT20 KRT7 SYP CD5 HLA-B

Set: immune system organ benign neoplasm
An organ system benign neoplasm located_in the immune system organs. (Human Disease Ontology, DOID_0060092)
